beta Thalassemia
Homo sapiens, DisGeNET, curated associations

UMLS: C0005283
Class: Disease or Syndrome

Associated genes (12):
- HBB (hemoglobin subunit beta): score 0.80; CTD, GENOMICS_ENGLAND, UNIPROT; 13 papers
- HBA2 (hemoglobin subunit alpha 2): score 0.40; CTD; 1 papers
- HAMP (hepcidin antimicrobial peptide): score 0.40; CTD; 1 papers
- TFRC (transferrin receptor): score 0.35; CTD; 1 papers
- EPO (erythropoietin): score 0.34; CTD; 1 papers
- LCN2 (lipocalin 2): score 0.32; CTD; 1 papers
- TFR2 (transferrin receptor 2): score 0.31; CTD; 1 papers
- CAD (carbamoyl-phosphate synthetase 2, aspartate transcarbamylase, and dihydroorotase): score 0.30; CTD; 1 papers
- DHODH (dihydroorotate dehydrogenase (quinone)): score 0.30; CTD; 1 papers
- UMPS (uridine monophosphate synthetase): score 0.30; CTD; 1 papers
- CACNA1H (calcium voltage-gated channel subunit alpha1 H): score 0.30; CTD; 1 papers
- HBB-LCR: score 0.30; CTD; 0 papers
